GO term: histone mRNA catabolic process
Species: Drosophila melanogaster
Database: Gene Ontology annotations
Description: The chemical reactions and pathways resulting in the breakdown of histone messenger RNA (mRNA).
Identifier: GO:0071044
Parent terms: is a nuclear-transcribed mRNA catabolic process; is a histone mRNA metabolic process
Child terms with annotated genes: nuclear histone mRNA catabolic process (11)
Aspect: biological process
Evidence codes: IBA biological aspect of ancestor; IMP mutant phenotype

Genes annotated directly (1):
- Rrp6 (Rrp6): involved in, IBA

Shown not to apply (1):
- Snp (Snipper): involved in, IMP PMID:17135487

Further genes annotated to more specific terms (11):
- Cpsf100 (Cleavage and polyadenylation specificity factor 100)
- Cpsf73 (Cleavage and polyadenylation specificity factor 73)
- CstF64 (Cleavage stimulation factor 64 kD subunit)
- Lsm10 (Lsm10)
- Lsm11 (Lsm11)
- SmB (Small ribonucleoprotein particle protein SmB)
- SmD3 (Small ribonucleoprotein particle protein SmD3)
- SmE (Small ribonucleoprotein particle protein SmE)
- SmF (Small ribonucleoprotein particle protein SmF)
- SNRPG (Small nuclear ribonucleoprotein G)
- Sym (Symplekin)
